Organism: Homo sapiens
Source: Harmonizome dataset SynGO Synaptic Gene Annotations
Set type: biological term
Association: gene-biological terms associations from curated gene annotations
Measurement: association by literature curation

Genes (7):
ABL2, BCAN, LNX1, PFN1, ROBO2, SLIT2, VEZT

Gene set: synapse maturation
The process that organizes a synapse so that it attains its fully functional state. Synaptic maturation plays a critical role in the establishment of effective synaptic connections in early development. (Gene Ontology, GO_0060074)
